GOMF_CHOLINE_BINDING
Mus musculus, MSigDB 2026.2.Mm, GO molecular function

choline binding

Exact source: GO:0033265

Members (6):
- Acp3 (acid phosphatase 3)
- Bche (butyrylcholinesterase)
- Chat (choline O-acetyltransferase)
- Chka (choline kinase alpha)
- Flvcr2 (feline leukemia virus subgroup C cellular receptor 2)
- Slc5a7 (solute carrier family 5 (choline transporter), member 7)
